Set: Left ankle spacing width 4100 raw
Species: Homo sapiens
Database: Enrichr library UK Biobank GWAS v1
Set type: genes mapped to variants associated with a trait
Resource: https://www.ukbiobank.ac.uk/tag/gwas/

Genes (203):
ABCC2, ADAMTS9, ALKAL2, ANAPC10, ANGPTL7, ANKFN1, AP3B1, APOLD1, ASH1L, ASIP, ASTN2, ATAD5, ATG7, ATP1B2, BAG6, BCL11A, BDNF, BMP4, BMP5, C10orf126, CABLES1, CASTOR2, CCND2, CCND3, CCR4,
CD2BP2, CDK6, CDKN2C, CELF2, CENPM, CEP120, CFAP418, CITED2, CLXN, CMIP, COL11A1, COP1, CPEB4, CRPPA, CRTC1, CRYZ, CSHL1, CSNK1G2, CXXC5, DDR1, DELEC1, DIRC3, DLEU7, DNAJB4, DUSP10,
DUSP6, E2F1, E2F7, EBF1, ELL, EPB41L1, ERGIC1, ESR1, EYA1, EYA2, EYA4, FAF1, FANCE, FBXO8, FGF2, FOXF1, FOXF2, FOXK2, FOXO3, FTO, FXR2, GDF5, GGACT, GHR, GNA12,
GNPTAB, GOSR1, GPC5, GTF2IRD2, HAO1, HDAC4, HHIP, HIBADH, HLA-A, HLA-B, HLA-DQA2, HLA-G, HMGA2, HMGB1, HOMEZ, HORMAD2, HOXB1, HS3ST3B1, ID4, IGF1R, IGF2BP2, IL17RC, ITM2A, ITPR2, ITPR3,
KCNE4, KCNJ16, KCNK2, KCTD13, KDM4B, KLF16, L3MBTL3, LCORL, LINC01550, LINC02898, LRRC43, LSP1, LTBP1, MC4R, MEIS1, MEST, MICAL1, MKX, MPDZ, MSRA, MSRB3, NCOA6, NFE2L3, NOS3, NOTCH4,
NT5E, NUDT6, NYAP2, OR12D3, OVOL1, OXCT1, PA2G4, PAPPA2, PARP10, PARP8, PHC2, PHF19, PIAS1, PIP4K2B, PITX1, PKD2L1, PKDCC, PLEC, POU5F1B, PSORS1C2, PTCH1, PTEN, QKI, RAB33A, RBPJ,
RDH14, RPS10, RPS6KA5, RPS6KB1, RTL9, SBF2, SCMH1, SDR16C5, SEC16B, SENP2, SERPINA1, SH2B1, SIRAL2, SLC12A2, SLC17A2, SLC22A4, SLC25A37, SLC6A4, SLC8A1, SMAD6, SMAD7, SMG6, SND1, SNHG32, SPRYD7,
STAU2, TASP1, TBX15, TBX18, TET2, THRB, TMEM18, TNRC6B, TPRXL, TRAF1, TRAF7, TRIM13, TRIM27, TRPS1, TSBP1, TUBD1, USP36, USP49, VEGFA, WDR5, ZBTB26, ZBTB38, ZCCHC13, ZEB2, ZFAT,
ZNF341, ZNF800, ZSWIM4
